Organism: Homo sapiens
Source: miEAA, miRPathDB Reactome mature

microRNAs (24):
hsa-let-7a-5p hsa-miR-126-3p hsa-miR-139-5p hsa-miR-143-3p hsa-miR-146a-5p hsa-miR-152-3p hsa-miR-155-5p hsa-miR-16-5p hsa-miR-200a-3p hsa-miR-200b-3p hsa-miR-200c-3p hsa-miR-224-5p hsa-miR-27a-3p hsa-miR-27b-3p hsa-miR-3143 hsa-miR-365a-3p hsa-miR-378a-3p hsa-miR-429 hsa-miR-433-3p hsa-miR-4632-3p hsa-miR-4643 hsa-miR-4693-3p hsa-miR-543 hsa-miR-6894-5p

microRNA set: Constitutive Signaling by EGFRvIII
